Organism: Homo sapiens
Source: DisGeNET, all sources
Class: Disease or Syndrome

Score 0.3 or more (1):
DHFR

Score 0.1 to 0.3 (1):
- MTHFR (methylenetetrahydrofolate reductase)

Score below 0.1, mostly text-mined (68):
CBS, BCL2, MTR, PCBP1, SLC46A1, IL2, MTRR, ADH5, ALDH2, APOE, BRCA1, BRCA2, C5, C5AR1, CRP, CSTB, CTSL, CYP2J2, DNMT1, DVL1, MARK2, ESR1, FHIT, FOLR1, FPGS,
GLI2, GNAS, GPT, GTF2H1, GZMM, H2AX, HSPA5, IFNG, IGF1, IGF2, IL10, LEP, LPL, MTHFD1, MYC, MYOG, NOTCH1, PAX3, PCNA, PSEN1, QDPR, RFC1, ROS1, SHMT1, SLC19A1,
TAGLN, TBX1, TCN2, TGFB1, TYMS, H3-4, SQSTM1, KHDRBS1, DKK1, FAM215A, NUP62, DCTN4, WLS, SERPINA13P, MIRLET7G, MIR34A, LOC102724560, RN7SL263P

Disease: Folic Acid Deficiency
UMLS: C0016412
